# regulation of membrane permeability (GO:0090559)

Organism: Homo sapiens
Source: miEAA, GO Annotations indirect mature

microRNAs (37):
- hsa-miR-92a-3p
- hsa-miR-367-3p
- hsa-miR-4432
- hsa-miR-25-3p
- hsa-miR-6499-3p
- hsa-miR-23a-3p
- hsa-miR-34a-5p
- hsa-miR-6516-5p
- hsa-miR-3613-5p
- hsa-miR-124-3p
- hsa-miR-6807-5p
- hsa-miR-522-3p
- hsa-miR-203a-3p
- hsa-miR-224-3p
- hsa-miR-15a-5p
- hsa-miR-145-5p
- hsa-miR-8485
- hsa-miR-4696
- hsa-miR-92b-3p
- hsa-miR-6512-5p
- hsa-miR-342-3p
- hsa-miR-760
- hsa-miR-363-3p
- hsa-miR-377-3p
- hsa-miR-32-5p
- hsa-miR-4325
- hsa-miR-451b
- hsa-miR-4469
- hsa-miR-23b-3p
- hsa-miR-7703
- hsa-miR-335-5p
- hsa-miR-215-5p
- hsa-miR-192-5p
- hsa-miR-193b-3p
- hsa-miR-16-5p
- hsa-miR-1-3p
- hsa-miR-455-3p
